Set: transferase activity, transferring alkyl or aryl (other than methyl) groups
Species: Homo sapiens
Database: Harmonizome dataset GO Molecular Function Annotations
Description: Catalysis of the transfer of an alkyl or aryl (but not methyl) group from one compound (donor) to another (acceptor). (Gene Ontology, GO_0016765)
Link: http://amigo.geneontology.org/amigo/term/GO:0016765
Set type: molecular function
Association: gene-molecular function associations from curated gene annotations
Measurement: association by literature curation

Genes (51):
AGPS, ALOX5AP, CHM, CHML, CLIC2, COQ2, COX10, DHDDS, DHPS, DPH2, FDFT1, FDPS, FNTA, GGPS1, GSTA1, GSTA2, GSTA3, GSTA4, GSTA5, GSTK1, GSTM1, GSTM2, GSTM3, GSTM4, GSTM5,
GSTO1, GSTO2, GSTP1, GSTT1, GSTZ1, HMBS, HPGDS, LTC4S, MAT1A, MAT2A, MGST1, MGST2, MGST3, MMAB, NANS, NUS1, PDSS1, PDSS2, PGGT1B, PTAR1, RABGGTA, RABGGTB, SMS, SRM, TRIT1,
UBIAD1
